ZNF575 (Homo sapiens): relations recorded in MSigDB transcription factor motif sets

ZNF575 has its expression controlled by AR; EBF2; EGR1; EGR2; EGR3; MAZ; SP1; TCF3.